Organism: Homo sapiens
Source: DisGeNET, curated associations
Class: Disease or Syndrome

Associated genes (7):
- HESX1 (HESX homeobox 1): score 1.00; GENOMICS_ENGLAND, ORPHANET, UNIPROT; 11 papers
- FGFR1 (fibroblast growth factor receptor 1): score 0.42; ORPHANET; 1 papers
- SOX3 (SRY-box transcription factor 3): score 0.42; ORPHANET; 3 papers
- PROKR2 (prokineticin receptor 2): score 0.42; ORPHANET; 1 papers
- SOX2 (SRY-box transcription factor 2): score 0.41; ORPHANET; 4 papers
- OTX2 (orthodenticle homeobox 2): score 0.40; ORPHANET; 2 papers
- ARNT2 (aryl hydrocarbon receptor nuclear translocator 2): score 0.40; ORPHANET; 1 papers

Disease: Septo-Optic Dysplasia
UMLS: C0338503
